Organism: Homo sapiens
Source: Enrichr library Orphanet Augmented 2021
Set type: genes associated with a disease
Resource: http://www.orphadata.org/

Genes (103):
ABRA, ACTA1, ACTC1, ACTN2, ADPRHL1, ANKRD2, APOBEC2, ART1, ASB10, ASB11, ASB15, ASB5, ATP1B4, ATP2A1, C10orf71, CACNA1S, CACNG1, CASQ1, CASQ2, CAV3, CAVIN4, CHRND, CKM, CKMT2, COX6A2,
CSRP3, DES, DHRS7C, DUSP13B, DUSP29, ENO3, HJV, HRC, HSPB3, HSPB7, IDI2, ITGB1BP2, JPH2, KBTBD13, KLHL30, KLHL31, KLHL38, KLHL40, KLHL41, LDB3, LMOD2, LMOD3, LRRC14B, LRRC30, MYADML2,
MYF5, MYF6, MYH1, MYH2, MYH6, MYH7, MYH8, MYL1, MYL11, MYL2, MYL3, MYLK2, MYO18B, MYOD1, MYOG, MYOZ1, MYOZ2, MYPN, NEB, NEXN, NMRK2, NRAP, PPDPFL, PPP1R3A, PRKAG3,
PRSS42P, PRSS44P, RPL7P3, SGCA, SGCG, SLN, SMCO1, SMPX, SMYD1, SRL, STYXL2, SYNPO2L, SYPL2, TCAP, TNNC1, TNNC2, TNNI1, TPM2, TPM3, TRDN, TRIM54, TRIM55, TRIM63, UNC45B, VGLL2,
XIRP1, XIRP2, YIPF7

Set: Childhood-onset nemaline myopathy ORPHA:171439
